Organism: Danio rerio
Source: Gene Ontology annotations
Aspect: biological process
Evidence codes: IGI genetic interaction; IMP mutant phenotype

Genes annotated directly (2):
- c3a.1 (complement C3a, tandem duplicate 1): acts upstream of or within, IMP PMID:32973200
- gnb1a (G protein subunit beta 1a): acts upstream of or within, IGI with gnb1b PMID:28554852

Further genes annotated to more specific terms (2):
- il6r (interleukin 6 receptor)
- ripor2 (RHO family interacting cell polarization regulator 2)

GO term: positive regulation of neutrophil migration
Any process that activates or increases the frequency, rate or extent of neutrophil migration.
Identifier: GO:1902624
Synonyms: up regulation of neutrophil migration; up-regulation of neutrophil migration; upregulation of neutrophil migration
Parent terms: is a positive regulation of leukocyte migration; is a regulation of neutrophil migration
Regulates: positively regulates neutrophil migration
Child terms with annotated genes: positive regulation of neutrophil chemotaxis (2); positive regulation of neutrophil extravasation (1)
